# small lens

Organism: Mus musculus (genes given as human orthologs)
Source: Harmonizome dataset MPO Gene-Phenotype Associations
Set type: phenotype
Association: gene-phenotype associations from phenotyping studies of knockout mice
Measurement: association by various assays depending on phenotype

reduced size of the transparent structure of the eye responsible for focusing light rays (Mammalian Phenotype Ontology, MP_0001306)

Genes (39):
POU2F1, RDH10, PKNOX1, PAX6, TFAP2A, TBC1D20, CRIM1, RAX, NCOA6, MEIS1, APAF1, NCAPH, CRYBB2, FOXC1, PXDN, MSX2, SPNS2, FGF9, TBC1D32, GJE1, FIGN, HSF4, CRYBA2, SOX1, CRYAB,
CRYGC, MIP, MAF, HIP1, NECTIN3, FOXE3, GJA8, CRYGD, VSX2, LIM2, CRYAA, LGR4, GAS1, PYGO2

Link: http://www.informatics.jax.org/searches/Phat.cgi?id=MP:0001306
